# PMC10119310-41598 2023 33059 MOESM4 ESM.xlsx-KEGG-geneset-MAPK3 MAPK3

Organism: Homo sapiens
Source: Enrichr library Rummagene kinases
Set type: gene sets mined from supplementary tables of open-access papers
Resource: https://rummagene.com/

Genes (86):
ACSL1, ACTN4, ADCY2, AGAP1, AIRE, BMP2, CAMK2D, CAMK2G, CD3D, CHD8, CLDN2, COX17, COX7A2L, COXFA4L2, CX3CL1, DSP, E2F3, ENTPD4, ENTPD8, ESPL1, FAS, FGF10, FGF21, GALC, GRIK3,
HLA-DRA, HLA-DRB1, HLA-DRB3, HLA-DRB4, HLA-DRB5, HSP90AB1, HSP90AB3P, HSPA1A, IL12RB1, IL17B, IL4, KIR2DL1, KIR2DL2, KIR2DL3, KIR2DL4, KIR2DL5A, KIR2DL5B, KIR2DP1, KIR2DS1, KIR2DS2, KIR2DS3, KIR2DS4, KIR2DS5, KIR3DL1, KIR3DL2,
KIR3DL3, KIR3DP1, KIR3DS1, KIT, MACROH2A2, MAP2K1, MAP2K7, MAPK1, MAPK9, MKNK1, MYL2, NECTIN2, NFYA, OR56B4, PIK3CG, PIK3R1, PLA2G4A, PLD2, PPP1CB, RPS27, SDC2, SEMA4B, SLC25A5, TCF7L1, TNC,
TRAF5, TTN, UBE2J1, UGT2B10, UGT2B11, UGT2B15, UGT2B17, UGT2B28, UGT2B4, UGT2B7, VAV3

Study: PMC10119310
